# ZNF71 (zinc finger protein 71)

Organism: Homo sapiens
Source: ChEA3 tissue library, prostate
Content: genes co-expressed with the factor in samples of this tissue

Co-expressed genes (300):
SYT16, FOXA2, FBN2, H2BC3, CABLES2, H2BC18, NSFL1C, DPF3, NTSR1, ZFAT, FUT8, IGF2BP2, ZSCAN22, PRPF31, AC027612.6, INHBB, GBX2, FOSL1, AC243587.1, HMGN2P5, KIAA1549L, NEFL, P2RY2, H2BC7, H2BC14,
NF2, SAR1A, SNAPC1, SEC24C, OXTR, ERCC2, BRMS1, EPB41L3, DDRGK1, ZFP41, RIOX1, PSMF1, ZNF629, ZWINT, MUC7, NDST2, ZFYVE26, DRAP1, H3C3, CDH2, DSTNP1, MPRIP, CA5BP1, KCNG1, PHACTR3,
DNAJC9, TRBV10-3, BORCS8-MEF2B, RNF166, TRBVA, SRGN, CTD-2557P19.4, PAX6, VEPH1, SART1, RPE65, IER5L, LARP6, CORO1C, EIF3CL, MAX, RAD18, IQCJ, REXO1L2P, INSYN2B, ABLIM3, FAM86DP, FMN2, RBM19, ZFP91-CNTF,
H2BC9, CDC27P1, AGAP1, POLR3A, CKAP4, ZFTA, NOG, LRRC8E, PRR20C, FAM149B1, SUMO3, PSMD4P1, TMEM200C, SHISA3, NOSIP, FOXL1, PPP1R9B, CDC27, NRP1, H2BC12, ICMT, ZFHX4, CEP170, RP11-342M3.2, AP5S1,
OPRL1, TRBV5-7, ZNF79, CIT, SEC14L1, FZD8, COL13A1, DUSP29, ARMH4, XYLT2, SNRPD1, ZNF579, GRPR, BCR, SPINDOC, TRBJ1-2, H2BC21, PLA2G15, ZNF17, TIMM29, NME2, DOHH, ECD, PTK2, CSTF2T,
DCAF4, TASOR, VCL, GORASP2, RNF182, MROH4P, PXN, EHD1, AOX1, NDUFA11, BNIP3P4, ZNF628, SMURF2, RPUSD3, POLA2, SNF8, PARG, PRR11, DCAF13, TGFB1, EXOSC4, GPHN, RP11-794P6.2, KRT18P4, ZNF343,
LAPTM4B, KDM4D, MAFA, ATXN7L3, MNAT1, KRT81, ZNF865, PCSK1N, TTPAL, CH507-9B2.5, RIN1, TRBV24-1, RGS19, H2AC12, SLC38A12, WNT7A, RRP1, PRICKLE1, COTL1, CAMK2G, ZNRF1, ZNF205, RTL8B, CENPB, PLEC,
TRBV8-2, PTDSS1, AP2A1, ZNRF2P2, GATAD2A, FGF1, MED6, NIPA1, E2F4, ARHGAP31, CWF19L1, RAB8A, BAHD1, ASAP2, ADO, IP6K1, RPTOR, TRBV10-1, MROH3P, FOXK2, H2BC10, TMEM156, TANGO2, COX16, EIF3G,
ZNF35, TEAD2, DUSP4, TOP1MT, TNNT1, TRBV2, VTI1B, ZNF304, H2BC4, RIPOR1, ZSWIM9, ACD, CATSPERZ, GRWD1, ASAP1, AC018804.6, H1-3, MB21D2, WASHC2A, ADRA1D, SEMA3A, REXO1L6P, PPP6R1, EXTL3, TRMT6,
ABHD5, EXT1, ADCK5, WDCP, SCGB3A2, ZNF845, ERCC6, ZNF280C, C2CD2, VPS11, LRWD1, ABI3BP, SIRPB3P, MYH15, TRBV12-4, CDCP1, PDE1C, STK35, FADD, POLM, AGAP5, RTEL1, TMEM102, ZNF668, ZNF551,
CCT4, C20orf204, ZNF16, GOSR2, MYO7B, APOBEC3C, C6orf47, RP11-17M15.2, KDM2B, TANGO6, CCNQ, LSM1, SCFD2, ATP5PF, ARIH2, DUSP8P5, HGH1, SLCO4A1, CARHSP1, ZC3H4, SPNS1, CHML, ZNF341, GNAI2P2, LILRP2,
RAB1B, H2AC16, DUX4L25, ZNF672, KAT6B, BUB1, CD68, ZNF416, DHX30, GNG2, CDAN1, SH3TC2, CUL2, DHX57, GNB1L, MAP4K4, SH3BP5L, PLEKHM1, PCDHA12, DDB1, BTBD3, CRCP, SMARCA4, MAPKBP1, NDUFS8
